GO Biological Process Annotations 2015
Organism: Homo sapiens
Source: Harmonizome

positive regulation of vacuolar transport: SNAPIN
  Any process that activates or increases the frequency, rate or extent of vacuolar transport. (Gene Ontology, GO_1903337)
propionate catabolic process: ACOD1
  The chemical reactions and pathways resulting in the breakdown of propionate, the anion derived from propionic acid. (Gene Ontology, GO_0019543)
protein k29-linked deubiquitination: OTUD6A, YOD1, ZRANB1
  A protein deubiquitination process in which a K29-linked ubiquitin chain, i.e. a polymer of ubiquitin formed by linkages between lysine residues at position 29 of the ubiquitin monomers, is removed from a protein. (Gene Ontology, GO_0035523)
negative regulation of satellite cell differentiation: MSTN, SIX4
  Any process that stops, prevents or reduces the frequency, rate or extent of satellite cell differentiation. (Gene Ontology, GO_1902725)
exocyst assembly: EXOC8
  The aggregation, arrangement and bonding together of various polypeptides into the exocyst complex. (Gene Ontology, GO_0001927)
pteridine-containing compound catabolic process: ALDH1L1, ALDH1L2
  The chemical reactions and pathways resulting in the breakdown of any compound containing pteridine (pyrazino(2,3-dipyrimidine)), e.g. pteroic acid, xanthopterin and folic acid. (Gene Ontology, GO_0042560)
sinus venosus morphogenesis: MESP1
  The process in which the sinus venosus is generated and organized. The sinus venosus is a heart chamber attached to the atrium on the venous side of the embryonic heart. (Gene Ontology, GO_0003236)
inhibition of apc-cdc20 complex activity: FBXO5
interleukin-8 biosynthetic process: NOD1
  The chemical reactions and pathways resulting in the formation of interleukin-8. (Gene Ontology, GO_0042228)
pyrimidine ribonucleoside diphosphate biosynthetic process: CMPK1
  The chemical reactions and pathways resulting in the formation of pyrimidine ribonucleoside diphosphate, a compound consisting of a pyrimidine base linked to a ribose sugar esterified with diphosphate on the sugar. (Gene Ontology, GO_0009194)
ventricular zone neuroblast division: DCT, FGFR1, FGFR2
  The proliferation of neuroblasts in the ventricular zone of the cerebral cortex. The neuronal progenitors of these cells will migrate radially. (Gene Ontology, GO_0021847)
his-purkinje system cell differentiation: NKX2-5, TBX3
  The process in which a relatively unspecialized cell acquires the specialized structural and/or functional features of a cell of the His-Purkinje system. These cells form the fibers regulate cardiac muscle contraction in the ventricles. (Gene Ontology, GO_0060932)
blood coagulation, extrinsic pathway: F10, F3, F7, F9, TFPI
  A protein activation cascade that contributes to blood coagulation and consists of the self-limited process linking exposure and activation of tissue factor to the activation of clotting factor X. (Gene Ontology, GO_0007598)
regulation of t cell homeostatic proliferation: IL2, IL2RA
  Any process that modulates the frequency, rate or extent of resting T cell proliferation. (Gene Ontology, GO_0046013)
pronephric duct morphogenesis: AHI1
  The process in which the anatomical structures of the pronephric duct are generated and organized. The pronephric duct collects the filtrate from the pronephric tubules and opens to the exterior of the kidney. (Gene Ontology, GO_0039023)
regulation of complement activation, lectin pathway: A2M, SERPING1
  Any process that modulates the frequency, rate or extent of the lectin pathway of complement activation. (Gene Ontology, GO_0001868)
regulation of neurofibrillary tangle assembly: CLU, SORL1
  Any process that modulates the frequency, rate or extent of neurofibrillary tangle assembly. (Gene Ontology, GO_1902996)
regulation of tongue muscle cell differentiation: CYP26B1, TBX1
  Any process that modulates the frequency, rate or extent of tongue muscle cell differentiation. (Gene Ontology, GO_2001035)
udp-n-acetylglucosamine transport: SLC35A3, SLC35B4
  The directed movement of UDP-N-acetylglucosamine into, out of or within a cell, or between cells, by means of some agent such as a transporter or pore. N-acetylglucosamine is a substance composed of N-acetylglucosamine, a common structural unit of oligosaccharides, in glycosidic linkage with uridine diphosphate. (Gene Ontology, GO_0015788)
fmn biosynthetic process: RFK
  The chemical reactions and pathways resulting in the formation of FMN, the oxidized form of flavin mononucleotide (riboflavin 5'-(dihydrogen phosphate)), which acts as a coenzyme for a number of oxidative enzymes including NADH dehydrogenase. (Gene Ontology, GO_0009398)
astrocyte fate commitment: GCM1, SOX8, SOX9, TAL1
  The commitment of a cells to a specific astrocyte fate and its restriction to develop only into an astrocyte. (Gene Ontology, GO_0060018)
blastocyst growth: NBN, SMARCA4, UBTFL1, ZNF830
  An increase in size of a blastocyst due to expansion of the blastocoelic cavity cell shape changes and cell proliferation. (Gene Ontology, GO_0001832)
histidine biosynthetic process: MTHFD1, MTHFD2L
  The chemical reactions and pathways resulting in the formation of histidine, 2-amino-3-(1H-imidazol-4-yl)propanoic acid. (Gene Ontology, GO_0000105)
positive regulation of phagocytosis, engulfment: ABCA7, CD36, F2RL1, ITGA2, NCKAP1L, PPARG
  Any process that activates or increases the frequency, rate or extent of the internalization of bacteria, immune complexes and other particulate matter or of an apoptotic cell by phagocytosis. (Gene Ontology, GO_0060100)
hypophysis morphogenesis: PROP1, WNT5A
  The process in which the anatomical structures of the hypophysis are generated and organized. The pituitary gland is an endocrine gland that secretes hormones that regulate many other glands. (Gene Ontology, GO_0048850)
multicellular organismal macromolecule catabolic process: ACE, ACE2, ENPEP, P2RX7
  The chemical reactions and pathways resulting in the breakdown of a macromolecule, any large molecule including proteins, nucleic acids and carbohydrates, in multicellular organisms occurring at the tissue, organ, or organismal level. (Gene Ontology, GO_0044266)
drug export: NR1I2
  The directed movement of a drug, a substance used in the diagnosis, treatment or prevention of a disease, out of a cell or organelle. (Gene Ontology, GO_0046618)
telomere capping: ACD, POT1, TERF2
  A process in which telomeres are protected from degradation and fusion, thereby ensuring chromosome stability by protecting the ends from both degradation and from being recognized as damaged DNA. May be mediated by specific single- or double-stranded telomeric DNA binding proteins. (Gene Ontology, GO_0016233)
pancreas morphogenesis: CELA1, SMO
  Morphogenesis of the pancreas. Morphogenesis is the process in which anatomical structures are generated and organized. (Gene Ontology, GO_0061113)
fad transport: SLC25A17
  The directed movement of flavin-adenine dinucleotide (FAD) into, out of or within a cell, or between cells, by means of some agent such as a transporter or pore. FAD forms the coenzyme of the prosthetic group of various flavoprotein oxidoreductase enzymes, in which it functions as an electron acceptor by being reversibly converted to its reduced form. (Gene Ontology, GO_0015883)
